Disease: generalized epilepsy with febrile seizures plus 10
Species: Drosophila melanogaster
Database: Alliance of Genome Resources disease annotations
Description: A generalized epilepsy with febrile seizures plus that has material basis in heterozygous mutation in HCN1 on chromosome 5p12.
Identifier: DOID:0111296
Synonyms: GEFS+10; GEFS+, type 10; GEFSP10; generalised epilepsy with febrile seizures plus 10; generalised epilepsy with febrile seizures plus type 10; generalized epilepsy with febrile seizures plus, type 10
Parent terms: is a generalized epilepsy with febrile seizures plus
Evidence codes: IEA electronic annotation

Associated genes (1):
- Ih (I[[h]] channel): implicated via orthology, IEA based on HCN1 (Hsa)
